Organism: Homo sapiens
Source: DSigDB
Evidence: PubChem bioassay activity

Targets (6):
- HTR1E (5-hydroxytryptamine receptor 1E)
- HTR7 (5-hydroxytryptamine receptor 7)
- HTR1A (5-hydroxytryptamine receptor 1A)
- HTR6 (5-hydroxytryptamine receptor 6)
- HTR5A (5-hydroxytryptamine receptor 5A)
- HTR1D (5-hydroxytryptamine receptor 1D)

Compound: EDMT
